Gene set: GPSM1
Species: Homo sapiens
Database: Harmonizome dataset NURSA Protein-Protein Interactions
Description: G-protein signaling modulator 1. G-protein signaling modulators (GPSMs) play diverse functional roles through their interaction with G-protein subunits. This gene encodes a receptor-independent activator of G protein signaling, which is one of several factors that influence the basal activity of G-protein signaling systems. The protein contains seven tetratricopeptide repeats in its N-terminal half and four G-protein regulatory (GPR) motifs in its C-terminal half. Multiple alternatively spliced transcript variants encoding different isoforms have been found for this gene. [provided by RefSeq, Dec 2011] (NCBI Entrez Gene Database, 26086)
Link: http://www.ncbi.nlm.nih.gov/gene/26086
Set type: interacting protein
Association: protein-protein associations by co-occurrence of proteins in complexes recovered using IP-MS
Measurement: protein complex by immuno-precipitation followed by mass spectrometry

Genes (1):
WDR44
